# CGH 2466 dihydrochloride

Organism: Homo sapiens
Source: Probes & Drugs

Targets (9):
- ALDH1A1 (aldehyde dehydrogenase 1 family member A1): biochemical pActivity 4.95
- ALOX15 (arachidonate 15-lipoxygenase): biochemical pActivity 4.5
- CYP3A4 (cytochrome P450 family 3 subfamily A member 4): biochemical pActivity 6.1
- FBXO3 (F-box protein 3): biochemical pActivity 4.65
- FFP: biochemical pActivity 4.65
- HPGD (15-hydroxyprostaglandin dehydrogenase): biochemical pActivity 4.8
- HSD17B10 (hydroxysteroid 17-beta dehydrogenase 10): biochemical pActivity 4.4
- KDM4E (lysine demethylase 4E): biochemical pActivity 4.6
- RORC (RAR related orphan receptor C): biochemical pActivity 5.15
